Organism: Homo sapiens
Source: Enrichr library Orphanet Augmented 2021
Set type: genes associated with a disease
Resource: http://www.orphadata.org/

Genes (102):
- ABCG4 (ATP binding cassette subfamily G member 4)
- ADCY5 (adenylate cyclase 5)
- ADCYAP1R1 (ADCYAP receptor type I)
- ADD1 (adducin 1)
- ADGRB2 (adhesion G protein-coupled receptor B2)
- AGAP1 (ArfGAP with GTPase domain, ankyrin repeat and PH domain 1)
- ANK2 (ankyrin 2)
- APLP1 (amyloid beta precursor like protein 1)
- ARHGEF17 (Rho guanine nucleotide exchange factor 17)
- ARHGEF25 (Rho guanine nucleotide exchange factor 25)
- ASIC2 (acid sensing ion channel subunit 2)
- ASTN1 (astrotactin 1)
- BRINP1 (BMP/retinoic acid inducible neural specific 1)
- BRSK1 (BR serine/threonine kinase 1)
- CACNG7 (calcium voltage-gated channel auxiliary subunit gamma 7)
- CADM3 (cell adhesion molecule 3)
- CCDC184 (coiled-coil domain containing 184)
- CELF3 (CUGBP Elav-like family member 3)
- CLIP3 (CAP-Gly domain containing linker protein 3)
- CLSTN1 (calsyntenin 1)
- CNTFR (ciliary neurotrophic factor receptor)
- CNTN2 (contactin 2)
- CORO2B (coronin 2B)
- CRMP1 (collapsin response mediator protein 1)
- CSRNP3 (cysteine and serine rich nuclear protein 3)
- CTIF (cap binding complex dependent translation initiation factor)
- DAB2IP (DAB2 interacting protein)
- DCTN1 (dynactin subunit 1)
- DLG4 (discs large MAGUK scaffold protein 4)
- DPYSL3 (dihydropyrimidinase like 3)
- DUSP26 (dual specificity phosphatase 26)
- DYNC1H1 (dynein cytoplasmic 1 heavy chain 1)
- EFNB3 (ephrin B3)
- EPB41L1 (erythrocyte membrane protein band 4.1 like 1)
- FAIM2 (Fas apoptotic inhibitory molecule 2)
- FHOD3 (formin homology 2 domain containing 3)
- GAL3ST3 (galactose-3-O-sulfotransferase 3)
- GAP43 (growth associated protein 43)
- GDI1 (GDP dissociation inhibitor 1)
- GPRASP2 (G protein-coupled receptor associated sorting protein 2)
- IFT140 (intraflagellar transport 140)
- INA (internexin neuronal intermediate filament protein alpha)
- KIF1A (kinesin family member 1A)
- KIF1B (kinesin family member 1B)
- KIF3C (kinesin family member 3C)
- LRCH2 (leucine rich repeats and calponin homology domain containing 2)
- LRRC4B (leucine rich repeat containing 4B)
- LRRTM1 (leucine rich repeat transmembrane neuronal 1)
- LY6H (lymphocyte antigen 6 family member H)
- MAGEL2 (MAGE family member L2)
- MAP1B (microtubule associated protein 1B)
- MAP4 (microtubule associated protein 4)
- MAP6 (microtubule associated protein 6)
- MAPK8IP1 (mitogen-activated protein kinase 8 interacting protein 1)
- MEGF8 (multiple EGF like domains 8)
- MPP2 (MAGUK p55 scaffold protein 2)
- MPRIP (myosin phosphatase Rho interacting protein)
- NACAD (NAC alpha domain containing)
- NCDN (neurochondrin)
- NDRG4 (NDRG family member 4)
- NEFM (neurofilament medium chain)
- NFASC (neurofascin)
- NLGN2 (neuroligin 2)
- NRXN2 (neurexin 2)
- NSG2 (neuronal vesicle trafficking associated 2)
- NYAP1 (neuronal tyrosine phosphorylated phosphoinositide-3-kinase adaptor 1)
- OPCML (opioid binding protein/cell adhesion molecule like)
- PACS2 (phosphofurin acidic cluster sorting protein 2)
- PCBP4 (poly(rC) binding protein 4)
- PCDHB15 (protocadherin beta 15)
- PCDHGC4 (protocadherin gamma subfamily C, 4)
- PHYHIP (phytanoyl-CoA 2-hydroxylase interacting protein)
- PIP4K2B (phosphatidylinositol-5-phosphate 4-kinase type 2 beta)
- PLXNB1 (plexin B1)
- PRRC2B (proline rich coiled-coil 2B)
- PRRT2 (proline rich transmembrane protein 2)
- SLC22A17 (solute carrier family 22 member 17)
- SLC4A3 (solute carrier family 4 member 3)
- SLC5A7 (solute carrier family 5 member 7)
- SMIM10L2B (small integral membrane protein 10 like 2B)
- SNAP91 (synaptosome associated protein 91)
- SPTAN1 (spectrin alpha, non-erythrocytic 1)
- STMN2 (stathmin 2)
- STXBP1 (syntaxin binding protein 1)
- SULT4A1 (sulfotransferase family 4A member 1)
- TAGLN3 (transgelin 3)
- TCEAL5 (transcription elongation factor A like 5)
- TCEAL7 (transcription elongation factor A like 7)
- TLN2 (talin 2)
- TMEM151B (transmembrane protein 151B)
- TMEM178A (transmembrane protein 178A)
- TMEM179 (transmembrane protein 179)
- TMEM35A (transmembrane protein 35A)
- TMEM59L (transmembrane protein 59 like)
- TP53BP1 (tumor protein p53 binding protein 1)
- TSPAN11 (tetraspanin 11)
- TTBK1 (tau tubulin kinase 1)
- TUBB2B (tubulin beta 2B class IIb)
- USP11 (ubiquitin specific peptidase 11)
- USP22 (ubiquitin specific peptidase 22)
- VAT1L (vesicle amine transport 1 like)
- ZNF423 (zinc finger protein 423)

Gene list: Distal hereditary motor neuropathy type 7 ORPHA:139589
